# Poncet-Spiegler's cylindroma

Organism: Homo sapiens
Source: Enrichr library Rare Diseases AutoRIF Gene Lists
Set type: genes associated with a disease
Resource: https://amp.pharm.mssm.edu/geneshot/

Genes (115):
ABO, ACCS, ACTA2, ADM, AGA, ANG, APOD, ARC, ATF1, BAD, BAX, BCL2, BCR, BECN1, BIRC5, BOLL, BRAF, BRCA1, CAD, CASP3, CCK, CCND1, CD24, CD34, CD44,
CD68, CDH1, CDK4, CDKN1A, CDKN1B, CDKN2A, CEACAM5, CHIA, CKAP4, COIL, CRTC1, CTNNB1, CXCL12, CXCR4, CYLD, EGF, EGFR, EN1, ERBB2, ERBB3, ETV6, EWSR1, FGF2, FGFR1, GAN,
GATA3, GFAP, HIF1A, HMGA2, HRAS, ICAM1, IDE, IKBKB, KDR, KIT, KRAS, KRT5, KRT7, LGALS3, MAL, MAML2, MDM2, MIB1, MKI67, MMP2, MMP9, MTOR, MUC2, MVD, MYB,
MYBL1, MYC, NFIB, NGF, NODAL, NOTCH1, NTRK3, OAT, PCNA, PDGFRA, PDGFRB, PGR, PIK3CA, PLAG1, POLE, POMC, POR, PROM1, PTEN, PTGS2, PTS, RELA, REN, RET, RUNX3,
SMARCB1, SNAI1, SOX10, SOX2, SRI, SRY, STAT3, TERT, TGFB1, TLE5, TNF, TP53, TP63, VEGFA, VIP
